thin nasal septum
Mus musculus, Mouse Genome Informatics, Mammalian Phenotype annotations of single-gene genotypes

decreased width of the dividing wall that runs down the midline of the nose, separating the nasal cavity into the two nostrils

Identifier: MP:0030206
Synonyms: decreased nasal septum width; narrow nasal septum; reduced nasal septum width
Parent terms: is a small nasal septum

Genes whose perturbation gives this phenotype (2):
- lgl (legless): lgl/lgl PMID:3406741
- Prtg (protogenin): Prtg<tm1.1Mjfn>/Prtg<tm1.1Mjfn> PMID:23744351
